Organism: Homo sapiens
Source: Harmonizome dataset Biocarta Pathways
Set type: pathway
Association: protein-pathway associations from curated pathways
Measurement: association by literature curation

Genes (13):
- GADD45A (growth arrest and DNA damage inducible alpha)
- CCNE1 (cyclin E1)
- E2F1 (E2F transcription factor 1)
- MDM2 (MDM2 proto-oncogene)
- BCL2 (BCL2 apoptosis regulator)
- TP53 (tumor protein p53)
- PCNA (proliferating cell nuclear antigen)
- RB1 (RB transcriptional corepressor 1)
- CDK4 (cyclin dependent kinase 4)
- CDKN1A (cyclin dependent kinase inhibitor 1A)
- TIMP3 (TIMP metallopeptidase inhibitor 3)
- CDK2 (cyclin dependent kinase 2)
- CCND1 (cyclin D1)

Gene list: p53 signaling pathway
p53 transcription factor is a tumor suppressor frequently mutated in cancer. p53 is at the hub of many signaling and regulatory pathways. In response to various stresses, it promotes apoptosis, cell cycle arrest and other defense pathways via transcription dependent as well as independent routes. A key regulator of p53 is Mdm2. Mdm2 is a transcriptional target of p53 thus providing a negative feedback loop. (Pathway Ontology, PW_0000718)
Link: http://cgap.nci.nih.gov/Pathways/BioCarta/h_p53Pathway
